Gene set: Scolopidium
Species: Homo sapiens
Database: Enrichr library Jensen TISSUES
Set type: genes or proteins expressed in a tissue or cell type
Resource: http://tissues.jensenlab.org/

Genes (46):
- BSN (bassoon presynaptic cytomatrix protein)
- CALB1 (calbindin 1)
- CALB2 (calbindin 2)
- CHAT (choline O-acetyltransferase)
- CNR1 (cannabinoid receptor 1)
- CPLX3 (complexin 3)
- CRX (cone-rod homeobox)
- EARS2 (glutamyl-tRNA synthetase 2, mitochondrial)
- FUT4 (fucosyltransferase 4)
- GABRR1 (gamma-aminobutyric acid type A receptor subunit rho1)
- GABRR2 (gamma-aminobutyric acid type A receptor subunit rho2)
- GABRR3 (gamma-aminobutyric acid type A receptor subunit rho3)
- GARS1 (glycyl-tRNA synthetase 1)
- GJD2 (gap junction protein delta 2)
- GNAO1 (G protein subunit alpha o1)
- GNB5 (G protein subunit beta 5)
- GPHN (gephyrin)
- GRIA1 (glutamate ionotropic receptor AMPA type subunit 1)
- GRIA4 (glutamate ionotropic receptor AMPA type subunit 4)
- GRIK1 (glutamate ionotropic receptor kainate type subunit 1)
- GRIK2 (glutamate ionotropic receptor kainate type subunit 2)
- GRIK5 (glutamate ionotropic receptor kainate type subunit 5)
- GRM4 (glutamate metabotropic receptor 4)
- GRM6 (glutamate metabotropic receptor 6)
- ISL1 (ISL LIM homeobox 1)
- NETO1 (neuropilin and tolloid like 1)
- NEUROD4 (neuronal differentiation 4)
- NRL (neural retina leucine zipper)
- OPN4 (opsin 4)
- OTX2 (orthodenticle homeobox 2)
- PAX6 (paired box 6)
- PDE6B (phosphodiesterase 6B)
- POU4F2 (POU class 4 homeobox 2)
- PVALB (parvalbumin)
- RCVRN (recoverin)
- RGS7 (regulator of G protein signaling 7)
- RHO (rhodopsin)
- RNPEP (arginyl aminopeptidase)
- SLC17A7 (solute carrier family 17 member 7)
- SLC17A8 (solute carrier family 17 member 8)
- SLC1A2 (solute carrier family 1 member 2)
- SLC1A7 (solute carrier family 1 member 7)
- SYP (synaptophysin)
- TH (tyrosine hydroxylase)
- VSX2 (visual system homeobox 2)
- XK (X-linked Kx blood group antigen, Kell and VPS13A binding protein)
